Antimycin A
Homo sapiens, DSigDB

Evidence: PubChem bioassay activity

Targets (2):
- NFE2L2 (NFE2 like bZIP transcription factor 2): Potency 4.3277 uM
- TDP1 (tyrosyl-DNA phosphodiesterase 1): Potency 0.0168 uM; Potency 0.0188 uM
